PI3K-AKT-mTOR signaling pathway and therapeutic opportunities
Homo sapiens, miEAA, miRPathDB WikiPathways mature

microRNAs (54):
hsa-let-7f-2-3p hsa-miR-105-5p hsa-miR-106b-3p hsa-miR-10b-5p hsa-miR-125a-5p hsa-miR-126-3p hsa-miR-128-3p hsa-miR-133b hsa-miR-138-5p hsa-miR-139-5p hsa-miR-142-5p hsa-miR-143-3p hsa-miR-148b-3p hsa-miR-152-3p hsa-miR-153-3p hsa-miR-155-5p hsa-miR-181a-5p hsa-miR-182-5p hsa-miR-193a-5p hsa-miR-196b-5p hsa-miR-19a-3p hsa-miR-200c-3p hsa-miR-206 hsa-miR-221-3p hsa-miR-222-3p
hsa-miR-223-3p hsa-miR-224-5p hsa-miR-23a-3p hsa-miR-26a-1-3p hsa-miR-26a-5p hsa-miR-27a-3p hsa-miR-29a-3p hsa-miR-29b-3p hsa-miR-3160-5p hsa-miR-330-5p hsa-miR-365a-3p hsa-miR-3927-5p hsa-miR-422a hsa-miR-425-5p hsa-miR-429 hsa-miR-4328 hsa-miR-448 hsa-miR-452-5p hsa-miR-455-5p hsa-miR-4686 hsa-miR-4789-5p hsa-miR-486-5p hsa-miR-494-3p hsa-miR-520g-5p hsa-miR-543
hsa-miR-6866-5p hsa-miR-744-5p hsa-miR-96-5p hsa-miR-98-3p
